Organism: Mus musculus
Source: miEAA, miRTarBase mature

microRNAs (2):
- mmu-miR-20a-5p
- mmu-miR-17-5p

microRNA set: Egln1
